Transcription factor: WRKY15 (AT2G23320) (part 4 of 6)
Species: Arabidopsis thaliana
Database: AGRIS AtRegNet

DAP-seq targets, PMID 27203113, continued:
AT4G11610, AT4G11630, AT4G11642, AT4G11655, AT4G11680, AT4G11750, AT4G11790, AT4G11800, AT4G11810, AT4G11845, AT4G11860, AT4G11900, AT4G11930, AT4G11940, AT4G11945, AT4G11950, AT4G12010, AT4G12050, AT4G12060, AT4G12065, AT4G12090, AT4G12115, AT4G12180, AT4G12230, AT4G12270,
AT4G12275, AT4G12280, AT4G12290, AT4G12360, AT4G12370, AT4G12380, AT4G12410, AT4G12423, AT4G12432, AT4G12450, AT4G12490, AT4G12500, AT4G12545, AT4G12590, AT4G12640, AT4G12650, AT4G12700, AT4G12735, AT4G12740, AT4G12750, AT4G12790, AT4G12830, AT4G12840, AT4G12870, AT4G12980,
AT4G13040, AT4G13050, AT4G13110, AT4G13130, AT4G13160, AT4G13180, AT4G13220, AT4G13230, AT4G13320, AT4G13330, AT4G13400, AT4G13440, AT4G13442, AT4G13455, AT4G13495, AT4G13500, AT4G13530, AT4G13540, AT4G13550, AT4G13580, AT4G13615, AT4G13690, AT4G13720, AT4G13760, AT4G13790,
AT4G13820, AT4G13968, AT4G13990, AT4G13992, AT4G14050, AT4G14060, AT4G14100, AT4G14145, AT4G14149, AT4G14165, AT4G14190, AT4G14226, AT4G14230, AT4G14240, AT4G14251, AT4G14280, AT4G14290, AT4G14305, AT4G14315, AT4G14330, AT4G14345, AT4G14350, AT4G14358, AT4G14370, AT4G14385,
AT4G14390, AT4G14403, AT4G14450, AT4G14460, AT4G14470, AT4G14480, AT4G14500, AT4G14600, AT4G14610, AT4G14615, AT4G14720, AT4G14740, AT4G14746, AT4G14780, AT4G14805, AT4G14819, AT4G14840, AT4G14900, AT4G14905, AT4G14920, AT4G14970, AT4G14980, AT4G14990, AT4G15030, AT4G15040,
AT4G15053, AT4G15060, AT4G15070, AT4G15075, AT4G15150, AT4G15160, AT4G15260, AT4G15270, AT4G15390, AT4G15430, AT4G15520, AT4G15545, AT4G15563, AT4G15610, AT4G15620, AT4G15660, AT4G15670, AT4G15715, AT4G15720, AT4G15740, AT4G15750, AT4G15775, AT4G15790, AT4G15860, AT4G15885,
AT4G15940, AT4G15960, AT4G15975, AT4G15990, AT4G16024, AT4G16040, AT4G16045, AT4G16050, AT4G16080, AT4G16105, AT4G16140, AT4G16141, AT4G16146, AT4G16155, AT4G16162, AT4G16190, AT4G16195, AT4G16200, AT4G16220, AT4G16230, AT4G16235, AT4G16240, AT4G16260, AT4G16330, AT4G16355,
AT4G16380, AT4G16400, AT4G16490, AT4G16500, AT4G16530, AT4G16560, AT4G16563, AT4G16580, AT4G16610, AT4G16630, AT4G16650, AT4G16670, AT4G16720, AT4G16745, AT4G16748, AT4G16750, AT4G16800, AT4G16810, AT4G16840, AT4G16855, AT4G16892, AT4G16935, AT4G16960, AT4G16980, AT4G17010,
AT4G17020, AT4G17140, AT4G17150, AT4G17215, AT4G17240, AT4G17250, AT4G17260, AT4G17280, AT4G17310, AT4G17430, AT4G17440, AT4G17505, AT4G17520, AT4G17565, AT4G17580, AT4G17590, AT4G17610, AT4G17660, AT4G17670, AT4G17690, AT4G17700, AT4G17790, AT4G17800, AT4G17810, AT4G17830,
AT4G17840, AT4G17850, AT4G17860, AT4G17900, AT4G17910, AT4G17940, AT4G17960, AT4G17990, AT4G18000, AT4G18110, AT4G18180, AT4G18205, AT4G18250, AT4G18255, AT4G18282, AT4G18335, AT4G18340, AT4G18425, AT4G18450, AT4G18460, AT4G18490, AT4G18501, AT4G18540, AT4G18580, AT4G18590,
AT4G18596, AT4G18630, AT4G18650, AT4G18660, AT4G18670, AT4G18680, AT4G18740, AT4G18815, AT4G18820, AT4G18840, AT4G18870, AT4G18900, AT4G18930, AT4G18940, AT4G18950, AT4G19006, AT4G19045, AT4G19050, AT4G19095, AT4G19110, AT4G19112, AT4G19160, AT4G19190, AT4G19220, AT4G19239,
AT4G19360, AT4G19370, AT4G19400, AT4G19420, AT4G19440, AT4G19460, AT4G19500, AT4G19510, AT4G19520, AT4G19530, AT4G19570, AT4G19590, AT4G19610, AT4G19645, AT4G19720, AT4G19730, AT4G19740, AT4G19750, AT4G19780, AT4G19870, AT4G19902, AT4G19920, AT4G19925, AT4G19930, AT4G19970,
AT4G19985, AT4G20000, AT4G20006, AT4G20040, AT4G20080, AT4G20150, AT4G20160, AT4G20190, AT4G20250, AT4G20320, AT4G20390, AT4G20430, AT4G20450, AT4G20460, AT4G20470, AT4G20480, AT4G20510, AT4G20730, AT4G20770, AT4G20800, AT4G20810, AT4G20820, AT4G20830, AT4G20840, AT4G20860,
AT4G20920, AT4G20930, AT4G21170, AT4G21213, AT4G21215, AT4G21240, AT4G21250, AT4G21300, AT4G21323, AT4G21360, AT4G21363, AT4G21366, AT4G21420, AT4G21437, AT4G21445, AT4G21450, AT4G21580, AT4G21605, AT4G21650, AT4G21700, AT4G21720, AT4G21780, AT4G21865, AT4G21880, AT4G21890,
AT4G21902, AT4G21910, AT4G21920, AT4G21950, AT4G22020, AT4G22030, AT4G22050, AT4G22066, AT4G22160, AT4G22170, AT4G22185, AT4G22190, AT4G22214, AT4G22230, AT4G22280, AT4G22285, AT4G22290, AT4G22305, AT4G22310, AT4G22320, AT4G22370, AT4G22420, AT4G22440, AT4G22470, AT4G22520,
AT4G22530, AT4G22580, AT4G22592, AT4G22610, AT4G22620, AT4G22640, AT4G22650, AT4G22660, AT4G22666, AT4G22720, AT4G22730, AT4G22753, AT4G22754, AT4G22760, AT4G22770, AT4G22785, AT4G22800, AT4G22810, AT4G22840, AT4G22860, AT4G22870, AT4G22940, AT4G22960, AT4G22980, AT4G22990,
AT4G23000, AT4G23030, AT4G23050, AT4G23080, AT4G23090, AT4G23215, AT4G23364, AT4G23370, AT4G23390, AT4G23420, AT4G23432, AT4G23440, AT4G23470, AT4G23490, AT4G23500, AT4G23510, AT4G23515, AT4G23520, AT4G23540, AT4G23580, AT4G23610, AT4G23620, AT4G23670, AT4G23720, AT4G23730,
AT4G23740, AT4G23760, AT4G23820, AT4G23900, AT4G23915, AT4G23950, AT4G23970, AT4G24015, AT4G24025, AT4G24050, AT4G24060, AT4G24070, AT4G24090, AT4G24100, AT4G24110, AT4G24130, AT4G24160, AT4G24175, AT4G24265, AT4G24290, AT4G24310, AT4G24320, AT4G24330, AT4G24430, AT4G24480,
AT4G24530, AT4G24550, AT4G24630, AT4G24644, AT4G24652, AT4G24710, AT4G24750, AT4G24780, AT4G24790, AT4G24805, AT4G24810, AT4G24820, AT4G24840, AT4G24920, AT4G24970, AT4G25020, AT4G25030, AT4G25040, AT4G25070, AT4G25090, AT4G25160, AT4G25170, AT4G25225, AT4G25320, AT4G25330,
AT4G25370, AT4G25400, AT4G25410, AT4G25435, AT4G25510, AT4G25610, AT4G25620, AT4G25670, AT4G25672, AT4G25680, AT4G25690, AT4G25692, AT4G25707, AT4G25710, AT4G25730, AT4G25740, AT4G25770, AT4G25800, AT4G25830, AT4G25845, AT4G25885, AT4G25900, AT4G25920, AT4G26010, AT4G26040,
AT4G26055, AT4G26120, AT4G26130, AT4G26170, AT4G26210, AT4G26220, AT4G26230, AT4G26255, AT4G26288, AT4G26375, AT4G26380, AT4G26480, AT4G26483, AT4G26488, AT4G26542, AT4G26550, AT4G26630, AT4G26660, AT4G26680, AT4G26710, AT4G26810, AT4G26830, AT4G26860, AT4G26880, AT4G26910,
AT4G26920, AT4G26940, AT4G27020, AT4G27050, AT4G27052, AT4G27100, AT4G27120, AT4G27190, AT4G27220, AT4G27250, AT4G27270, AT4G27280, AT4G27300, AT4G27340, AT4G27360, AT4G27400, AT4G27435, AT4G27450, AT4G27480, AT4G27560, AT4G27610, AT4G27620, AT4G27640, AT4G27654, AT4G27657,
AT4G27660, AT4G27740, AT4G27745, AT4G27810, AT4G27840, AT4G27850, AT4G27852, AT4G27875, AT4G28000, AT4G28030, AT4G28070, AT4G28080, AT4G28085, AT4G28088, AT4G28140, AT4G28160, AT4G28170, AT4G28240, AT4G28260, AT4G28290, AT4G28300, AT4G28330, AT4G28340, AT4G28350, AT4G28360,
AT4G28380, AT4G28420, AT4G28440, AT4G28450, AT4G28460, AT4G28550, AT4G28650, AT4G28703, AT4G28706, AT4G28740, AT4G28770, AT4G28780, AT4G28800, AT4G28830, AT4G28890, AT4G28900, AT4G28915, AT4G28930, AT4G28940, AT4G28990, AT4G29050, AT4G29090, AT4G29120, AT4G29240, AT4G29260,
AT4G29270, AT4G29310, AT4G29390, AT4G29440, AT4G29450, AT4G29480, AT4G29520, AT4G29550, AT4G29560, AT4G29570, AT4G29580, AT4G29590, AT4G29640, AT4G29700, AT4G29735, AT4G29750, AT4G29760, AT4G29770, AT4G29780, AT4G29960, AT4G29990, AT4G30010, AT4G30020, AT4G30030, AT4G30040,
AT4G30060, AT4G30090, AT4G30100, AT4G30130, AT4G30150, AT4G30170, AT4G30260, AT4G30350, AT4G30380, AT4G30390, AT4G30400, AT4G30410, AT4G30470, AT4G30490, AT4G30500, AT4G30600, AT4G30640, AT4G30650, AT4G30660, AT4G30872, AT4G30880, AT4G30900, AT4G30910, AT4G30990, AT4G31000,
AT4G31010, AT4G31020, AT4G31080, AT4G31100, AT4G31110, AT4G31115, AT4G31136, AT4G31150, AT4G31196, AT4G31210, AT4G31230, AT4G31280, AT4G31310, AT4G31320, AT4G31350, AT4G31360, AT4G31420, AT4G31430, AT4G31440, AT4G31441, AT4G31450, AT4G31460, AT4G31510, AT4G31530, AT4G31615,
AT4G31630, AT4G31650, AT4G31660, AT4G31740, AT4G31760, AT4G31875, AT4G31890, AT4G31895, AT4G31960, AT4G31980, AT4G31985, AT4G32000, AT4G32030, AT4G32060, AT4G32100, AT4G32105, AT4G32110, AT4G32120, AT4G32130, AT4G32140, AT4G32160, AT4G32175, AT4G32265, AT4G32272, AT4G32285,
AT4G32290, AT4G32350, AT4G32360, AT4G32375, AT4G32378, AT4G32380, AT4G32390, AT4G32440, AT4G32460, AT4G32470, AT4G32480, AT4G32530, AT4G32560, AT4G32580, AT4G32600, AT4G32630, AT4G32640, AT4G32700, AT4G32765, AT4G32800, AT4G32820, AT4G32860, AT4G32870, AT4G32915, AT4G32920,
AT4G32924, AT4G32950, AT4G32960, AT4G32970, AT4G32990, AT4G33040, AT4G33060, AT4G33080, AT4G33100, AT4G33140, AT4G33145, AT4G33150, AT4G33160, AT4G33180, AT4G33290, AT4G33380, AT4G33400, AT4G33420, AT4G33440, AT4G33467, AT4G33540, AT4G33550, AT4G33565, AT4G33590, AT4G33620,
AT4G33660, AT4G33670, AT4G33700, AT4G33720, AT4G33730, AT4G33760, AT4G33770, AT4G33780, AT4G33800, AT4G33810, AT4G33820, AT4G33830, AT4G33865, AT4G33870, AT4G33890, AT4G33910, AT4G33920, AT4G33960, AT4G33980, AT4G33985, AT4G34035, AT4G34065, AT4G34103, AT4G34140, AT4G34150,
AT4G34170, AT4G34180, AT4G34215, AT4G34265, AT4G34270, AT4G34280, AT4G34290, AT4G34300, AT4G34310, AT4G34320, AT4G34330, AT4G34360, AT4G34380, AT4G34400, AT4G34412, AT4G34420, AT4G34450, AT4G34480, AT4G34500, AT4G34550, AT4G34588, AT4G34660, AT4G34670, AT4G34730, AT4G34750,
AT4G34780, AT4G34800, AT4G34810, AT4G34880, AT4G34950, AT4G34960, AT4G35070, AT4G35080, AT4G35110, AT4G35120, AT4G35160, AT4G35240, AT4G35270, AT4G35370, AT4G35380, AT4G35500, AT4G35530, AT4G35540, AT4G35670, AT4G35710, AT4G35720, AT4G35733, AT4G35750, AT4G35785, AT4G35910,
AT4G35985, AT4G35987, AT4G36000, AT4G36010, AT4G36032, AT4G36080, AT4G36120, AT4G36140, AT4G36150, AT4G36180, AT4G36210, AT4G36230, AT4G36268, AT4G36370, AT4G36430, AT4G36470, AT4G36500, AT4G36510, AT4G36520, AT4G36530, AT4G36550, AT4G36640, AT4G36660, AT4G36680, AT4G36700,
AT4G36750, AT4G36770, AT4G36791, AT4G36808, AT4G36850, AT4G36860, AT4G36945, AT4G36960, AT4G37022, AT4G37030, AT4G37100, AT4G37180, AT4G37190, AT4G37230, AT4G37240, AT4G37250, AT4G37380, AT4G37432, AT4G37440, AT4G37480, AT4G37483, AT4G37530, AT4G37550, AT4G37560, AT4G37620,
AT4G37690, AT4G37700, AT4G37705, AT4G37710, AT4G37820, AT4G37830, AT4G37900, AT4G37920, AT4G38030, AT4G38050, AT4G38060, AT4G38100, AT4G38140, AT4G38200, AT4G38225, AT4G38250, AT4G38260, AT4G38330, AT4G38340, AT4G38370, AT4G38380, AT4G38410, AT4G38480, AT4G38520, AT4G38540,
AT4G38550, AT4G38552, AT4G38560, AT4G38650, AT4G38660, AT4G38690, AT4G38760, AT4G38790, AT4G38810, AT4G38860, AT4G38890, AT4G38900, AT4G38940, AT4G38950, AT4G39020, AT4G39050, AT4G39060, AT4G39110, AT4G39130, AT4G39230, AT4G39270, AT4G39280, AT4G39320, AT4G39345, AT4G39420,
AT4G39530, AT4G39560, AT4G39570, AT4G39580, AT4G39610, AT4G39630, AT4G39670, AT4G39745, AT4G39750, AT4G39780, AT4G39790, AT4G39795, AT4G39820, AT4G39830, AT4G39838, AT4G39840, AT4G39860, AT4G39900, AT4G39952, AT4G39970, AT4G40000, AT4G40011, AT4G40020, AT4G40030, AT4G40045,
AT4G40050, AT4G40065, AT4G40070, AT5G01070, AT5G01090, AT5G01110, AT5G01120, AT5G01130, AT5G01150, AT5G01200, AT5G01210, AT5G01225, AT5G01230, AT5G01250, AT5G01260, AT5G01290, AT5G01300, AT5G01320, AT5G01350, AT5G01380, AT5G01390, AT5G01430, AT5G01570, AT5G01610, AT5G01660,
AT5G01670, AT5G01700, AT5G01710, AT5G01712, AT5G01715, AT5G01732, AT5G01734, AT5G01740, AT5G01750, AT5G01760, AT5G01849, AT5G01860, AT5G01881, AT5G01890, AT5G01950, AT5G01960, AT5G01980, AT5G02021, AT5G02050, AT5G02060, AT5G02090, AT5G02220, AT5G02240, AT5G02330, AT5G02370,
AT5G02385, AT5G02420, AT5G02460, AT5G02520, AT5G02530, AT5G02550, AT5G02615, AT5G02650, AT5G02660, AT5G02670, AT5G02680, AT5G02710, AT5G02760, AT5G02830, AT5G02850, AT5G02870, AT5G02890, AT5G02910, AT5G02920, AT5G02930, AT5G02940, AT5G02950, AT5G03010, AT5G03020, AT5G03030,
AT5G03100, AT5G03140, AT5G03285, AT5G03320, AT5G03330, AT5G03345, AT5G03350, AT5G03360, AT5G03370, AT5G03377, AT5G03380, AT5G03390, AT5G03420, AT5G03430, AT5G03435, AT5G03440, AT5G03480, AT5G03490, AT5G03495, AT5G03600, AT5G03620, AT5G03640, AT5G03660, AT5G03700, AT5G03705,
AT5G03750, AT5G03775, AT5G03795, AT5G03905, AT5G04000, AT5G04020, AT5G04045, AT5G04047, AT5G04120, AT5G04270, AT5G04310, AT5G04320, AT5G04390, AT5G04420, AT5G04520, AT5G04550, AT5G04650, AT5G04670, AT5G04730, AT5G04750, AT5G04760, AT5G04780, AT5G04810, AT5G04830, AT5G04860,
AT5G04920, AT5G04960, AT5G04970, AT5G05010, AT5G05025, AT5G05040, AT5G05050, AT5G05060, AT5G05070, AT5G05090, AT5G05100, AT5G05120, AT5G05130, AT5G05140, AT5G05180, AT5G05190, AT5G05200, AT5G05230, AT5G05300, AT5G05310, AT5G05320, AT5G05330, AT5G05350, AT5G05365, AT5G05400,
AT5G05430, AT5G05550, AT5G05570, AT5G05598, AT5G05640, AT5G05710, AT5G05720, AT5G05820, AT5G05830, AT5G05900, AT5G05965, AT5G06060, AT5G06110, AT5G06120, AT5G06125, AT5G06190, AT5G06220, AT5G06265, AT5G06270, AT5G06280, AT5G06330, AT5G06360, AT5G06370, AT5G06400, AT5G06450,
AT5G06480, AT5G06490, AT5G06520, AT5G06540, AT5G06560, AT5G06570, AT5G06580, AT5G06590, AT5G06634, AT5G06660, AT5G06670, AT5G06700, AT5G06740, AT5G06750, AT5G06770, AT5G06810, AT5G06930, AT5G06980, AT5G06990, AT5G07020, AT5G07030, AT5G07040, AT5G07080, AT5G07090, AT5G07140,
AT5G07150, AT5G07170, AT5G07230, AT5G07310, AT5G07315, AT5G07322, AT5G07330, AT5G07340, AT5G07360, AT5G07380, AT5G07400, AT5G07430, AT5G07570, AT5G07571, AT5G07580, AT5G07610, AT5G07620, AT5G07650, AT5G07675, AT5G07710, AT5G07730, AT5G07740, AT5G07760, AT5G07770, AT5G07800,
AT5G07810, AT5G07820, AT5G07910, AT5G07940, AT5G07960, AT5G07980, AT5G08010, AT5G08090, AT5G08110, AT5G08180, AT5G08200, AT5G08220, AT5G08230, AT5G08240, AT5G08300, AT5G08305, AT5G08310, AT5G08350, AT5G08390, AT5G08430, AT5G08440, AT5G08450, AT5G08460, AT5G08480, AT5G08520,
AT5G08540, AT5G08580, AT5G08650, AT5G08660, AT5G08670, AT5G08680, AT5G08690, AT5G08780, AT5G09290, AT5G09300, AT5G09345, AT5G09370, AT5G09430, AT5G09460, AT5G09461, AT5G09462, AT5G09463, AT5G09670, AT5G09672, AT5G09700, AT5G09711, AT5G09720, AT5G09760, AT5G09850, AT5G09876,
AT5G09880, AT5G09940, AT5G09960, AT5G10010, AT5G10020, AT5G10040, AT5G10110, AT5G10130, AT5G10150, AT5G10190, AT5G10210, AT5G10278, AT5G10290, AT5G10310, AT5G10320, AT5G10400, AT5G10410, AT5G10460, AT5G10504, AT5G10530, AT5G10540, AT5G10560, AT5G10570, AT5G10605, AT5G10660,
AT5G10690, AT5G10695, AT5G10740, AT5G10745, AT5G10750, AT5G10760, AT5G10770, AT5G10780, AT5G10800, AT5G10820, AT5G10830, AT5G10890, AT5G10920, AT5G10970, AT5G11000, AT5G11010, AT5G11027, AT5G11070, AT5G11080, AT5G11090, AT5G11130, AT5G11140, AT5G11220, AT5G11225, AT5G11242,
AT5G11250, AT5G11290, AT5G11310, AT5G11325, AT5G11340, AT5G11350, AT5G11360, AT5G11370, AT5G11420, AT5G11470, AT5G11480, AT5G11500, AT5G11550, AT5G11560, AT5G11570, AT5G11600, AT5G11650, AT5G11660, AT5G11710, AT5G11720, AT5G11730, AT5G11750, AT5G11830, AT5G11850, AT5G11880,
AT5G11910, AT5G11940, AT5G11960, AT5G11970, AT5G12000, AT5G12040, AT5G12043, AT5G12060, AT5G12110, AT5G12150, AT5G12190, AT5G12220, AT5G12270, AT5G12280, AT5G12300, AT5G12323, AT5G12340, AT5G12360, AT5G12400, AT5G12410, AT5G12420, AT5G12450, AT5G12460, AT5G12470, AT5G12850,
AT5G12880, AT5G12910, AT5G12920, AT5G12930, AT5G12940, AT5G12960, AT5G13030, AT5G13070, AT5G13181, AT5G13210, AT5G13240, AT5G13250, AT5G13260, AT5G13310, AT5G13340, AT5G13360, AT5G13380, AT5G13400, AT5G13440, AT5G13470, AT5G13500, AT5G13548, AT5G13560, AT5G13590, AT5G13600,
AT5G13655, AT5G13810, AT5G13825, AT5G13880, AT5G13890, AT5G13900, AT5G13917, AT5G13940, AT5G13950, AT5G13970, AT5G13980, AT5G14020, AT5G14030, AT5G14050, AT5G14080, AT5G14090, AT5G14105, AT5G14130, AT5G14140, AT5G14150, AT5G14210, AT5G14230, AT5G14260, AT5G14330, AT5G14360,
AT5G14370, AT5G14410, AT5G14430, AT5G14460, AT5G14470, AT5G14495, AT5G14510, AT5G14520, AT5G14530, AT5G14680, AT5G14690, AT5G14700, AT5G14710, AT5G14720, AT5G14730, AT5G14790, AT5G14860, AT5G14890, AT5G14940, AT5G14980, AT5G14995, AT5G15000, AT5G15010, AT5G15030, AT5G15040,
AT5G15080, AT5G15120, AT5G15140, AT5G15260, AT5G15265, AT5G15270, AT5G15300, AT5G15340, AT5G15360, AT5G15390, AT5G15400, AT5G15510, AT5G15550, AT5G15560, AT5G15570, AT5G15610, AT5G15620, AT5G15660, AT5G15700, AT5G15740, AT5G15790, AT5G15815, AT5G15845, AT5G15870, AT5G15940,
AT5G15980, AT5G15990, AT5G16010, AT5G16030, AT5G16070, AT5G16110, AT5G16170, AT5G16210, AT5G16230, AT5G16240, AT5G16280, AT5G16285, AT5G16300, AT5G16453, AT5G16470, AT5G16550, AT5G16567, AT5G16660, AT5G16700, AT5G16730, AT5G16800, AT5G16860, AT5G16880, AT5G16890, AT5G16900,
AT5G16950, AT5G16980, AT5G16990, AT5G17000, AT5G17100, AT5G17110, AT5G17140, AT5G17165, AT5G17270, AT5G17340, AT5G17360, AT5G17410, AT5G17460, AT5G17500, AT5G17540, AT5G17630, AT5G17680, AT5G17730, AT5G17740, AT5G17760, AT5G17780, AT5G17820, AT5G17830, AT5G17900, AT5G17910,
AT5G17930, AT5G17960, AT5G17970, AT5G18037, AT5G18150, AT5G18160, AT5G18180, AT5G18210, AT5G18220, AT5G18230, AT5G18310, AT5G18320, AT5G18330, AT5G18350, AT5G18360, AT5G18370, AT5G18420, AT5G18460, AT5G18490, AT5G18500, AT5G18525, AT5G18550, AT5G18590, AT5G18600, AT5G18610,
AT5G18650, AT5G18661, AT5G18750, AT5G18780, AT5G18840, AT5G18900, AT5G18910, AT5G18920, AT5G18940, AT5G18990, AT5G19015, AT5G19050, AT5G19090, AT5G19100, AT5G19120, AT5G19150, AT5G19170, AT5G19172, AT5G19175, AT5G19221, AT5G19230, AT5G19240, AT5G19250, AT5G19270, AT5G19290,
AT5G19300, AT5G19350, AT5G19370, AT5G19390, AT5G19420, AT5G19473, AT5G19485, AT5G19570, AT5G19580, AT5G19590, AT5G19680, AT5G19700, AT5G19750, AT5G19760, AT5G19810, AT5G19850, AT5G19875, AT5G19880, AT5G19920, AT5G19930, AT5G19970, AT5G20030, AT5G20045, AT5G20050, AT5G20060,
AT5G20080, AT5G20090, AT5G20160, AT5G20170, AT5G20181, AT5G20200, AT5G20260, AT5G20310, AT5G20400, AT5G20550, AT5G20560, AT5G20580, AT5G20610, AT5G20660, AT5G20670, AT5G20750, AT5G20790, AT5G20820, AT5G20852, AT5G20860, AT5G20890, AT5G20940, AT5G20950, AT5G21005, AT5G21030,
AT5G21050, AT5G21060, AT5G21070, AT5G21080, AT5G21090, AT5G21105, AT5G21110, AT5G21130, AT5G21222, AT5G21280, AT5G21940, AT5G21970, AT5G22020, AT5G22040, AT5G22050, AT5G22070, AT5G22090, AT5G22190, AT5G22200, AT5G22270, AT5G22280, AT5G22315, AT5G22320, AT5G22390, AT5G22400,
AT5G22430, AT5G22440, AT5G22450, AT5G22460, AT5G22470, AT5G22520, AT5G22530, AT5G22545, AT5G22550, AT5G22555, AT5G22560, AT5G22600, AT5G22610, AT5G22620, AT5G22660, AT5G22690, AT5G22700, AT5G22760, AT5G22780, AT5G22788, AT5G22794, AT5G22820, AT5G22840, AT5G22850, AT5G22890,
AT5G22930, AT5G22990, AT5G23027, AT5G23110, AT5G23160, AT5G23170, AT5G23180, AT5G23212, AT5G23340, AT5G23370, AT5G23380, AT5G23390, AT5G23400, AT5G23405, AT5G23413, AT5G23430, AT5G23460, AT5G23490, AT5G23510, AT5G23520, AT5G23550, AT5G23575, AT5G23600, AT5G23610, AT5G23650,
AT5G23700, AT5G23710, AT5G23760, AT5G23830, AT5G23850, AT5G23890, AT5G23903, AT5G23955, AT5G23989, AT5G24000, AT5G24040, AT5G24070, AT5G24080, AT5G24100, AT5G24180, AT5G24210, AT5G24220, AT5G24230, AT5G24240, AT5G24250, AT5G24260, AT5G24316, AT5G24318, AT5G24320, AT5G24340,
AT5G24352, AT5G24390, AT5G24430, AT5G24450, AT5G24460, AT5G24580, AT5G24600, AT5G24610, AT5G24620, AT5G24640, AT5G24680, AT5G24690, AT5G24735, AT5G24740, AT5G24750, AT5G24870, AT5G24879, AT5G24890, AT5G24940, AT5G24990, AT5G25000, AT5G25010, AT5G25020, AT5G25030, AT5G25040,
AT5G25050, AT5G25070, AT5G25100, AT5G25102, AT5G25170, AT5G25200, AT5G25210, AT5G25260, AT5G25270, AT5G25280, AT5G25360, AT5G25415, AT5G25420, AT5G25422, AT5G25440, AT5G25451, AT5G25470, AT5G25530, AT5G25585, AT5G25590, AT5G25600, AT5G25615, AT5G25625, AT5G25750, AT5G25754,
AT5G25770, AT5G25800, AT5G25820, AT5G25840, AT5G25860, AT5G25920, AT5G25930, AT5G25950, AT5G25970, AT5G26010, AT5G26050, AT5G26130, AT5G26160, AT5G26200, AT5G26220, AT5G26233, AT5G26250, AT5G26286, AT5G26290, AT5G26300, AT5G26320, AT5G26330, AT5G26350, AT5G26360, AT5G26582,
AT5G26620, AT5G26630, AT5G26673, AT5G26700, AT5G26730, AT5G26731, AT5G26740, AT5G26749, AT5G26760, AT5G26770, AT5G26775, AT5G26805, AT5G26810, AT5G26830, AT5G26848, AT5G26970, AT5G26990, AT5G27010, AT5G27020, AT5G27037, AT5G27095, AT5G27220, AT5G27230, AT5G27238, AT5G27247,
AT5G27290, AT5G27470, AT5G27490, AT5G27500, AT5G27510, AT5G27650, AT5G27690, AT5G27700, AT5G27705, AT5G27750, AT5G27760, AT5G27770, AT5G27771, AT5G27800, AT5G27845, AT5G27850, AT5G27870, AT5G27900, AT5G27925, AT5G27930, AT5G27947, AT5G27950, AT5G27970, AT5G28000, AT5G28010,
AT5G28040, AT5G28050, AT5G28143, AT5G28145, AT5G28190, AT5G28200, AT5G28210, AT5G28220, AT5G28235, AT5G28250, AT5G28253, AT5G28260, AT5G28280, AT5G28285, AT5G28288, AT5G28295, AT5G28300, AT5G28310, AT5G28465, AT5G28468, AT5G28469, AT5G28470, AT5G28487, AT5G28491, AT5G28495,
AT5G28515, AT5G28535, AT5G28545, AT5G28560, AT5G28570, AT5G28580, AT5G28600, AT5G28605, AT5G28610, AT5G28623, AT5G28630, AT5G28635, AT5G28641, AT5G28660, AT5G28672, AT5G28696, AT5G28698, AT5G28712, AT5G28720, AT5G28740, AT5G28823, AT5G28880, AT5G28890, AT5G28894, AT5G28897,
AT5G28920, AT5G28926, AT5G28927, AT5G28928, AT5G28935, AT5G28980, AT5G29015, AT5G29024, AT5G29029, AT5G29030, AT5G29037, AT5G29053, AT5G29550, AT5G29577, AT5G29613, AT5G29635, AT5G30060, AT5G30380, AT5G30428, AT5G30490, AT5G30942, AT5G31804, AT5G31962, AT5G32037, AT5G32070,
AT5G32345, AT5G32440, AT5G32450, AT5G32471, AT5G32520, AT5G32596, AT5G32610, AT5G32628, AT5G32630, AT5G32678, AT5G32702, AT5G32800, AT5G32850, AT5G32875, AT5G32925, AT5G33075, AT5G33230, AT5G33259, AT5G33260, AT5G33300, AT5G33315, AT5G33330, AT5G33370, AT5G33382, AT5G33398,
AT5G33410, AT5G33415, AT5G33432, AT5G33442, AT5G33715, AT5G33806, AT5G34450, AT5G34770, AT5G34780, AT5G34800, AT5G34831, AT5G34832, AT5G34840, AT5G34847, AT5G34852, AT5G34854, AT5G34855, AT5G34860, AT5G34866, AT5G34880, AT5G34920, AT5G35023, AT5G35052, AT5G35066, AT5G35069,
AT5G35070, AT5G35073, AT5G35076, AT5G35100, AT5G35113, AT5G35120, AT5G35130, AT5G35200, AT5G35205, AT5G35207, AT5G35240, AT5G35320, AT5G35331, AT5G35334, AT5G35339, AT5G35340, AT5G35341, AT5G35348, AT5G35353, AT5G35370, AT5G35380, AT5G35430, AT5G35460, AT5G35526, AT5G35540,
AT5G35560, AT5G35580, AT5G35601, AT5G35602, AT5G35605, AT5G35607, AT5G35608, AT5G35631, AT5G35732, AT5G35735, AT5G35736, AT5G35738, AT5G35740, AT5G35753, AT5G35756, AT5G35760, AT5G35777, AT5G35796, AT5G35802, AT5G35805, AT5G35860, AT5G35910, AT5G35926, AT5G35930, AT5G35932,
AT5G35945, AT5G35970, AT5G35995, AT5G36002, AT5G36010, AT5G36080, AT5G36090, AT5G36160, AT5G36200, AT5G36240, AT5G36260, AT5G36293, AT5G36297, AT5G36903, AT5G36920, AT5G36925, AT5G36930, AT5G36937, AT5G36980, AT5G36990, AT5G37010, AT5G37017, AT5G37040, AT5G37050, AT5G37072,
AT5G37130, AT5G37150, AT5G37210, AT5G37220, AT5G37240, AT5G37250, AT5G37270, AT5G37330, AT5G37351, AT5G37360, AT5G37381, AT5G37442, AT5G37450, AT5G37470, AT5G37474, AT5G37476, AT5G37478, AT5G37480, AT5G37490, AT5G37530, AT5G37540, AT5G37610, AT5G37690, AT5G37740, AT5G37750,
AT5G37790, AT5G37795, AT5G37860, AT5G37880, AT5G37980, AT5G38000, AT5G38010, AT5G38020, AT5G38030, AT5G38035, AT5G38130, AT5G38210, AT5G38212, AT5G38220, AT5G38230, AT5G38240, AT5G38250, AT5G38260, AT5G38270, AT5G38275, AT5G38310, AT5G38340, AT5G38344, AT5G38350, AT5G38370,
AT5G38393, AT5G38396, AT5G38440, AT5G38500, AT5G38540, AT5G38550, AT5G38600, AT5G38610, AT5G38690, AT5G38700, AT5G38710, AT5G38750, AT5G38810, AT5G38820, AT5G38830, AT5G38850, AT5G38890, AT5G38900, AT5G38905, AT5G38910, AT5G38950, AT5G38960, AT5G38975, AT5G38990, AT5G39000,
AT5G39020, AT5G39030, AT5G39090, AT5G39250, AT5G39370, AT5G39380, AT5G39390, AT5G39430, AT5G39450, AT5G39471, AT5G39490, AT5G39532, AT5G39533, AT5G39535, AT5G39540, AT5G39560, AT5G39570, AT5G39580, AT5G39581, AT5G39630, AT5G39670, AT5G39770, AT5G39785, AT5G39790, AT5G39850
